Organism: Drosophila melanogaster
Source: TFLink, small- and large-scale evidence

Targets (50):
CG13501, Tbcd, dsd-RA, Elp5, Tcs5, Vha100-2, RpL17, sgg, Sdb, Tusp-RC, eIF4EHP, CG11723, Dp1, Fkbp14, CG18428-RA, Chro, eIF2Bbeta, Pdrg1, bun, imd, PIG-G, CG17294, CG13390, CHMP2B, bowl,
Ugalt, fws, CG13390-RA, CG5758, prage, dsd, CG43658, brwl, Eip93F, Shc, HmgZ, Sox102F, CG1275, CG32022, Lk6, Pal1, CG6511, CG18428, Tusp, CG31808-RC, Gapdh2, Ssl1, CG1602, CG12935, Pss

Transcription factor: Plzf (Promyelocytic leukemia zinc finger)
